Organism: Rattus norvegicus
Source: Rat Genome Database disease ontology annotations
Further genes annotated only to more specific terms: 5486
Evidence codes: ISS sequence or structural similarity

Genes annotated directly (1):
- Lgmn (legumain): ISS from MouseDO

Disease: lymphatic system disease
An immune system disease that is located in the lymphatic system.
Identifier: DOID:75
Synonyms: disease of lympoid system; disorder of lymphatic system; disorder of lymph node and lymphatics; disorder of lymphoid system; lymphangiopathy; lymphatic disease
Parent terms: is a immune system disease; is a Hemic and Lymphatic Diseases
Child terms with annotated genes: lymphatic system cancer (5207); Hennekam syndrome (3); lymphoproliferative syndrome (1823); filariasis (7); splenic disease (101); histiocytosis (38); lymphedema (44); thymus gland disease (4095); Lymphatic Metastasis (161); Lymphatic Abnormalities (36); Lymphangiectasis (5); CLAPO Syndrome (1); lymph node disease (61)
